establishment of spindle orientation
Bos taurus, Gene Ontology annotations

Any process that set the alignment of spindle relative to other cellular structures.

Identifier: GO:0051294
Synonyms: orienting of spindle; spindle orientation
Parent terms: is a establishment of spindle localization; part of establishment of cell polarity
Child terms with annotated genes: establishment of mitotic spindle orientation (20); establishment of meiotic spindle orientation (4)
Aspect: biological process
Evidence codes: IBA biological aspect of ancestor

Genes annotated directly (1):
- LLGL1 (LLGL scribble cell polarity complex component 1): involved in, IBA

Further genes annotated to more specific terms (24):
- UBXN2B (UBX domain protein 2B)
- GPSM2 (G protein signaling modulator 2)
- NDE1 (nudE neurodevelopment protein 1)
- NDEL1 (nudE neurodevelopment protein 1 like 1)
- HTT (huntingtin)
- KAT5 (lysine acetyltransferase 5)
- DYNLT1 (dynein light chain Tctex-type 1)
- ENKD1 (enkurin domain containing 1)
- PAFAH1B1 (platelet activating factor acetylhydrolase 1b regulatory subunit 1)
- MOS (MOS proto-oncogene, serine/threonine kinase)
- SPDL1 (spindle apparatus coiled-coil protein 1)
- MAPRE1 (microtubule associated protein RP/EB family member 1)
- PKHD1 (PKHD1 ciliary IPT domain containing fibrocystin/polyductin)
- ARHGEF2 (Rho/Rac guanine nucleotide exchange factor 2)
- SKA1 (spindle and kinetochore associated complex subunit 1)
- SKA3 (spindle and kinetochore associated complex subunit 3)
- GJA1 (gap junction protein alpha 1)
- MISP (mitotic spindle positioning)
- NDC80 (NDC80 kinetochore complex component)
- HDAC3 (histone deacetylase 3)
- NSFL1C (NSFL1 cofactor)
- SKA2 (spindle and kinetochore associated complex subunit 2)
- ZW10 (zw10 kinetochore protein)
- SAPCD2 (suppressor APC domain containing 2)
